Organism: Mus musculus
Source: Mouse Genome Informatics, Mammalian Phenotype annotations of single-gene genotypes

Genes whose perturbation gives this phenotype (7):
- Cap2 (cyclase associated actin cytoskeleton regulatory protein 2): Cap2<tm1a(EUCOMM)Wtsi>/Cap2<tm1a(EUCOMM)Wtsi> PMID:26616005
- Cat3 (dominant cataract 3): Cat3<vl>/Cat3<vl> PMID:3209064; Cat3<vl>/Cat3<+> PMID:3209064; Cat3<vao>/Cat3<vao> PMID:3209064; 1 more
- Cryge (crystallin, gamma E): Cryge<t>/Cryge<t> PMID:3209064; Cryge<t>/Cryge<+> PMID:3209064
- Foxe3 (forkhead box E3): Foxe3<dyl>/Foxe3<dyl> PMID:109409; Foxe3<tm1Mjam>/Foxe3<tm1Mjam> PMID:16199865
- Maf (MAF bZIP transcription factor): Maf<Ofl>/Maf<Ofl> PMID:12620964
- Ntrk1 (neurotrophic tyrosine kinase, receptor, type 1): Ntrk1<em1Krvl>/Ntrk1<em1Krvl> PMID:36730190
- Tcm (total cataract with microphthalmia): Tcm/Tcm PMID:3209064; Tcm/Tcm<+> PMID:3209064

Further genes annotated to more specific terms (1):
Rab18

Phenotype: small pupil
smaller than normal size of the central circular aperture of the iris through which light rays enter the eye
Identifier: MP:0001320
Synonyms: decreased pupil size; reduced pupil size; small pupils
Parent terms: is a abnormal pupil morphology
Child terms with annotated genes: miotic pupil (2)
